microRNA set: CALR
Species: Homo sapiens
Database: miEAA, NPInter mature

microRNAs (131):
hsa-miR-103a-2-5p hsa-miR-1225-3p hsa-miR-1226-3p hsa-miR-1244 hsa-miR-1252-5p hsa-miR-1253 hsa-miR-125a-3p hsa-miR-1275 hsa-miR-1321 hsa-miR-141-3p hsa-miR-143-3p hsa-miR-145-3p hsa-miR-146a-3p hsa-miR-146b-5p hsa-miR-148a-3p hsa-miR-148b-3p hsa-miR-149-3p hsa-miR-152-3p hsa-miR-15b-5p hsa-miR-16-1-3p hsa-miR-181a-3p hsa-miR-181b-5p hsa-miR-181c-3p hsa-miR-181d-5p hsa-miR-1827
hsa-miR-184 hsa-miR-185-3p hsa-miR-1908-5p hsa-miR-1909-3p hsa-miR-1913 hsa-miR-1914-3p hsa-miR-193b-3p hsa-miR-195-3p hsa-miR-200a-3p hsa-miR-200b-3p hsa-miR-200c-3p hsa-miR-203a-3p hsa-miR-205-3p hsa-miR-2054 hsa-miR-20b-3p hsa-miR-211-5p hsa-miR-2116-3p hsa-miR-2117 hsa-miR-216a-3p hsa-miR-218-1-3p hsa-miR-22-3p hsa-miR-2278 hsa-miR-296-3p hsa-miR-31-3p hsa-miR-3116
hsa-miR-3121-3p hsa-miR-3123 hsa-miR-3141 hsa-miR-3148 hsa-miR-3151-5p hsa-miR-3154 hsa-miR-3161 hsa-miR-3163 hsa-miR-3168 hsa-miR-3175 hsa-miR-3179 hsa-miR-3183 hsa-miR-3184-3p hsa-miR-324-3p hsa-miR-34a-3p hsa-miR-375-3p hsa-miR-383-5p hsa-miR-423-5p hsa-miR-424-5p hsa-miR-4254 hsa-miR-4262 hsa-miR-4264 hsa-miR-4268 hsa-miR-4273 hsa-miR-4277
hsa-miR-4279 hsa-miR-4282 hsa-miR-4290 hsa-miR-4293 hsa-miR-4300 hsa-miR-4302 hsa-miR-4306 hsa-miR-4308 hsa-miR-4314 hsa-miR-4328 hsa-miR-455-3p hsa-miR-484 hsa-miR-494-3p hsa-miR-497-3p hsa-miR-503-3p hsa-miR-508-3p hsa-miR-511-5p hsa-miR-513a-3p hsa-miR-516a-3p hsa-miR-539-5p hsa-miR-543 hsa-miR-544b hsa-miR-548a-5p hsa-miR-550a-3p hsa-miR-551a
hsa-miR-551b-5p hsa-miR-561-3p hsa-miR-577 hsa-miR-578 hsa-miR-579-3p hsa-miR-589-3p hsa-miR-590-3p hsa-miR-593-3p hsa-miR-596 hsa-miR-600 hsa-miR-608 hsa-miR-610 hsa-miR-612 hsa-miR-622 hsa-miR-633 hsa-miR-637 hsa-miR-650 hsa-miR-652-3p hsa-miR-663a hsa-miR-663b hsa-miR-665 hsa-miR-670-3p hsa-miR-711 hsa-miR-7153-5p hsa-miR-760
hsa-miR-765 hsa-miR-875-3p hsa-miR-920 hsa-miR-92a-2-5p hsa-miR-939-5p hsa-miR-942-5p
